microRNA set: Rab11fip3
Species: Mus musculus
Database: miEAA, miRTarBase mature

microRNAs (2):
- mmu-miR-692
- mmu-miR-1943-5p
